hypotrichosis 6
Danio rerio, Alliance of Genome Resources disease annotations

A hypotrichosis that has material basis in a autosomal recessive mutation of the DSG4 gene on chromosome 18q12.1.

Identifier: DOID:0110703
Synonyms: DSG4-RELATED CONDITION; HTL; HYPT6; LAH; LAH1; localized hypotrichosis, autosomal recessive
Parent terms: is a autosomal recessive disease; is a hypotrichosis
Evidence codes: IEA electronic annotation

Associated genes (2):
- dsg2.1 (desmoglein 2, tandem duplicate 1): implicated via orthology, IEA based on DSG4 (Hsa), Dsg4 (Mmu)
- dsg2l (desmoglein 2 like): implicated via orthology, IEA based on DSG4 (Hsa), Dsg4 (Mmu)
